ketone body catabolic process
Macaca mulatta, Gene Ontology annotations

The chemical reactions and pathways resulting in the breakdown of ketone bodies, any one of the three substances: acetoacetate, D-3-hydroxybutyrate (beta-hydroxybutyrate) or acetone. Ketone bodies can be used as an energy source as an alternative to glucose. Utilization of ketone bodies in peripheral tissues involves conversion of acetoacetate to acetoacetyl-CoA, which is then converted to two molecules of acetyl-CoA.

Identifier: GO:0046952
Synonyms: ketolysis; ketone body breakdown; ketone body catabolism; ketone body degradation; utilization of ketone bodies
Parent terms: is a small molecule catabolic process; is a fatty acid derivative catabolic process
Aspect: biological process
Evidence codes: IEA electronic annotation

Genes annotated directly (2):
- ADHFE1 (alcohol dehydrogenase iron containing 1): involved in, IEA
- OXCT1 (3-oxoacid CoA-transferase 1): involved in, IEA
